Organism: Homo sapiens
Source: Harmonizome
protein tissue expression evidence scores by manual literature curation

## nonparenchymal liver cell
Hepatocytes may constitute 60 to 80 % of the mass of the liver tissue. The remaining tissue is made up of non-parenchymal cells such as sinusoidal endothelial cells, hepatic stellate cells, Kupffer cells and blood cells. (BRENDA Tissue and Enzyme Source Ontology, BTO_0005265)
Genes: KLF6

## laryngeal squamous cell carcinoma cell
Genes: CDH26, MYCT1, TAF1

## plant embryo
The early developmental stage that, through embryological development, ultimately becomes an adult individual. In plants, that portion of a seed that will form the growing seedling following germination, it has a radicle, apical meristem, and embryonic leaf or leaves. (BRENDA Tissue and Enzyme Source Ontology, BTO_0001233)
Genes: MYLK3, NOS2, OBSCN, SLC16A12

## limb
1. One of the projecting paired appendages (as wings) of an animal body used especially for movement and grasping but sometimes modified into sensory or sexual organs. 2. A leg or arm of a human being. (BRENDA Tissue and Enzyme Source Ontology, BTO_0001492)
Genes: GDF10, KRT9

## slow muscle
The darker-colored muscle tissue of some mammals, composed of slow twitch muscle fibers. (BRENDA Tissue and Enzyme Source Ontology, BTO_0002317)
Genes: TNNC1

## plasmacytoid dendritic cell
The plasmacytoid dendritic cell, pDC, is a type of white blood cell. The primary function of this cell type is to produce type I interferon when the body is infected by a virus. The pDC has special surface receptors that can detect many types of viruses. (BRENDA Tissue and Enzyme Source Ontology, BTO_0004625)
Genes: LRRC25, PLAC8

## molaris
A tooth with a rounded or flattened surface adapted for grinding; specifically: one of the cheek teeth in mammals behind the incisors and canines. (BRENDA Tissue and Enzyme Source Ontology, BTO_0001759)
Genes: AMBN, DMP1

## peripheral nerve
The peripheral nerves include the 12 cranial nerves, the spinal nerves and roots, and what are called the autonomic nerves that are concerned specifically with the regulation of the heart muscle, the muscles in blood vessel walls, and glands. (BRENDA Tissue and Enzyme Source Ontology, BTO_0001027)
Genes: ALPL, CCDC125, PSMC3, SETX

## immature ovarian follicle
Primary ovarian follicles: immature ovarian follicles, each comprising an immature ovum and the specialized epithelial cells (follicle cells) that surround it. (BRENDA Tissue and Enzyme Source Ontology, BTO_0000410)
Genes: EEF1B2

## cancellous bone
Bone substance made up of thin intersecting lamellae, usually found internal to compact bone. (BRENDA Tissue and Enzyme Source Ontology, BTO_0001700)
Genes: AEBP1, IFI44L, NID2, TRIB2

## premonocyte
An immature monocyte not normally present in the blood. (BRENDA Tissue and Enzyme Source Ontology, BTO_0004657)
Genes: NFKBIL1

## leaf
A lateral outgrowth from a plant stem that is typically a flattened expanded variably shaped greenish organ, constitutes a unit of the foliage, and functions primarily in food manufacture by photosynthesis. (BRENDA Tissue and Enzyme Source Ontology, BTO_0000713)
Genes: MYLK3, NOS2, OBSCN, SLC16A12

## ciliary body
Tissue that includes the group of muscles that act on the eye lens to produce accommodation and the arterial circle of the iris. The inner ciliary epithelium is continuous with the pigmented retinal epithelium, the outer ciliary epithelium secretes the aqueous humour. (BRENDA Tissue and Enzyme Source Ontology, BTO_0000260)
Genes: MSRB2, PTGFR

## mesenchyme
The part of the embryonic mesoderm, consisting of loosely packed, unspecialized cells set in a gelatinous ground substance, from which connective tissue, bone, cartilage, and the circulatory and lymphatic systems develop. (BRENDA Tissue and Enzyme Source Ontology, BTO_0001393)
Genes: C11orf68

## stratum corneum
The horny outer layer of the epidermis, consisting mainly of dead or peeling cells. (BRENDA Tissue and Enzyme Source Ontology, BTO_0000344)
Genes: KLK5, PI3

## olfactory bulb
A bulbous anterior projection of the olfactory lobe that is the place of termination of the olfactory nerves and is especially well developed in lower vertebrates (as fishes). (BRENDA Tissue and Enzyme Source Ontology, BTO_0000961)
Genes: UGT2A1

## photoreceptor
A specialized cell type in a multicellular organism that is sensitive to light. This definition excludes single-celled organisms, but includes non-eye receptors, such as snake infra-red detectors or photosensitive pineal gland cells. (BRENDA Tissue and Enzyme Source Ontology, BTO_0001060)
Genes: OPN1LW, OPN1MW, OPN1MW2, OPN1SW, PDE6B

## pectoral muscle
Any of the muscles which connect the ventral walls of the chest with the bones of the upper arm and shoulder and of which there are two on each side of the human body. (BRENDA Tissue and Enzyme Source Ontology, BTO_0000023)
Genes: CRYAB, HSPB1

## leg
A limb of an animal used especially for supporting the body and for walking. (BRENDA Tissue and Enzyme Source Ontology, BTO_0000721)
Genes: GDF10, KRT9

## melanocyte cell line
Genes: CCDC89, RRM2, SLC17A9

## sublingual gland
Gland situated or administered under the tongue; the smallest of the three salivary glands, occurring in pairs, predominantly mucous in type, and draining into the oral cavity through 10 to 30 sublingual ducts. (BRENDA Tissue and Enzyme Source Ontology, BTO_0001315)
Genes: MUC5B

## colon muscle
Genes: SMTN

## sympathetic ganglion
Any of the aggregations of cell bodies of primarily adrenergic neurons of the sympathetic nervous system, including the ganglia of the sympathetic trunks, the intermediate ganglia, the prevertebral ganglia, and some ganglionic cells in the autonomic plexuses. (BRENDA Tissue and Enzyme Source Ontology, BTO_0001333)
Genes: DVL1

## anterior lobe
The portion of the cerebellum lying in front of the primary fissure, comprising the lingula, central lobule, culmen, alae of central lobules, and quadrangular lobules. (BRENDA Tissue and Enzyme Source Ontology, BTO_0000496)
Genes: POU1F1, RPL19

## thymic epithelium
Genes: ITGB5

## bronchus
Either of the two primary divisions of the trachea that lead respectively into the right and the left lung. (BRENDA Tissue and Enzyme Source Ontology, BTO_0001340)
Genes: SPMIP6, GADD45A

## pineal gland
A small, cone-shaped organ in the brain of most vertebrates that secretes the hormone melatonin. (BRENDA Tissue and Enzyme Source Ontology, BTO_0001067)
Genes: ASMT, DST, PDC, YWHAE

## foot
1: The terminal part of the vertebrate leg upon which an individual stands. 2: An invertebrate organ of locomotion or attachment; especially: a ventral muscular surface or process of a mollusk. (BRENDA Tissue and Enzyme Source Ontology, BTO_0000476)
Genes: KRT9

## mesothelium
The layer of flat cells, derived from the mesoderm, that line the coelom or body cavity of the embryo. In the adult, it forms the simple squamous epithelium that covers all true serous membranes (peritoneum, pericardium, pleura). (BRENDA Tissue and Enzyme Source Ontology, BTO_0002422)
Genes: FADS2, KRT7

## oligodendroglia
Neuroglia consisting of cells similar to but smaller than astrocytes, found in the central nervous system and associated with the formation of myelin. (BRENDA Tissue and Enzyme Source Ontology, BTO_0000770)
Genes: HAUS7, NEU4, PGBD5, SAP30L, SEZ6


Collection: TISSUES Curated Tissue Protein Expression Evidence Scores
